Gene list: GOMF_DENEDDYLASE_ACTIVITY
Species: Mus musculus
Database: MSigDB 2026.2.Mm, GO molecular function
Description: deNEDDylase activity
Exact source: GO:0019784

Members (6):
Cops5, Otub1, Senp8, Uchl3, Uchl4, Usp21
